# positive regulation of myeloid cell differentiation

Organism: Mus musculus
Source: miEAA, miRPathDB GO Biological process mature

microRNAs (12):
- mmu-miR-23a-3p
- mmu-miR-449a-5p
- mmu-miR-34a-5p
- mmu-miR-449c-5p
- mmu-miR-582-5p
- mmu-miR-511-5p
- mmu-miR-34c-5p
- mmu-miR-23b-3p
- mmu-miR-532-5p
- mmu-miR-135a-5p
- mmu-miR-135b-5p
- mmu-miR-449b
